Transcription factor: NAC028 (AT1G65910) (part 2 of 3)
Species: Arabidopsis thaliana
Database: AGRIS AtRegNet

DAP-seq targets, PMID 27203113, continued:
AT3G01830, AT3G01870, AT3G01880, AT3G01890, AT3G01950, AT3G02100, AT3G02120, AT3G02125, AT3G02280, AT3G02480, AT3G02500, AT3G02510, AT3G02590, AT3G02650, AT3G02670, AT3G03000, AT3G03405, AT3G03440, AT3G03510, AT3G03610, AT3G03670, AT3G03726, AT3G03770, AT3G03790, AT3G03870,
AT3G03880, AT3G03920, AT3G03960, AT3G04050, AT3G04150, AT3G04200, AT3G04545, AT3G04590, AT3G04715, AT3G04750, AT3G04780, AT3G04900, AT3G04997, AT3G05150, AT3G05220, AT3G05260, AT3G05320, AT3G05327, AT3G05340, AT3G05345, AT3G05350, AT3G05390, AT3G05460, AT3G05470, AT3G05540,
AT3G05570, AT3G05600, AT3G05602, AT3G05620, AT3G05640, AT3G05741, AT3G05746, AT3G05770, AT3G05900, AT3G05905, AT3G05950, AT3G06070, AT3G06180, AT3G06280, AT3G06390, AT3G06470, AT3G06530, AT3G06640, AT3G06780, AT3G06880, AT3G06990, AT3G07070, AT3G07195, AT3G07230, AT3G07250,
AT3G07310, AT3G07510, AT3G07540, AT3G07620, AT3G07810, AT3G07820, AT3G07830, AT3G08530, AT3G08670, AT3G08762, AT3G08780, AT3G08870, AT3G08960, AT3G09020, AT3G09320, AT3G09330, AT3G09375, AT3G09550, AT3G09830, AT3G10240, AT3G10320, AT3G10350, AT3G10430, AT3G10470, AT3G10540,
AT3G10585, AT3G10590, AT3G10820, AT3G10910, AT3G10912, AT3G10986, AT3G11060, AT3G11180, AT3G11210, AT3G11280, AT3G11285, AT3G11300, AT3G11320, AT3G11350, AT3G11380, AT3G11385, AT3G11405, AT3G11415, AT3G11490, AT3G11510, AT3G11600, AT3G11673, AT3G11773, AT3G11920, AT3G12190,
AT3G12370, AT3G12420, AT3G12540, AT3G12710, AT3G12775, AT3G12850, AT3G13010, AT3G13130, AT3G13228, AT3G13229, AT3G13403, AT3G13480, AT3G13590, AT3G13610, AT3G13700, AT3G13800, AT3G13820, AT3G13830, AT3G13840, AT3G13845, AT3G13910, AT3G13980, AT3G14060, AT3G14170, AT3G14172,
AT3G14250, AT3G14360, AT3G14380, AT3G14452, AT3G14475, AT3G14595, AT3G14710, AT3G14760, AT3G14855, AT3G14960, AT3G14970, AT3G15040, AT3G15110, AT3G15115, AT3G15240, AT3G15280, AT3G15330, AT3G15350, AT3G15490, AT3G15518, AT3G15570, AT3G15604, AT3G15610, AT3G15700, AT3G15720,
AT3G15770, AT3G15940, AT3G15960, AT3G16175, AT3G16180, AT3G16350, AT3G16370, AT3G16510, AT3G16555, AT3G16600, AT3G16650, AT3G16680, AT3G16800, AT3G16850, AT3G16851, AT3G16880, AT3G17110, AT3G17265, AT3G17280, AT3G17520, AT3G17540, AT3G17550, AT3G17620, AT3G17845, AT3G18050,
AT3G18120, AT3G18170, AT3G18180, AT3G18230, AT3G18535, AT3G18670, AT3G18720, AT3G18840, AT3G18900, AT3G18950, AT3G19002, AT3G19010, AT3G19055, AT3G19085, AT3G19200, AT3G19230, AT3G19240, AT3G19310, AT3G19320, AT3G19330, AT3G19390, AT3G19400, AT3G19410, AT3G19430, AT3G19460,
AT3G19470, AT3G19508, AT3G19540, AT3G19595, AT3G19610, AT3G19615, AT3G19680, AT3G19800, AT3G19850, AT3G19920, AT3G19940, AT3G20160, AT3G20200, AT3G20220, AT3G20270, AT3G20360, AT3G20460, AT3G20510, AT3G20541, AT3G20640, AT3G20850, AT3G20975, AT3G20980, AT3G20990, AT3G21040,
AT3G21080, AT3G21120, AT3G21130, AT3G21210, AT3G21300, AT3G21310, AT3G21320, AT3G21330, AT3G21338, AT3G21340, AT3G21570, AT3G21620, AT3G21650, AT3G21670, AT3G21680, AT3G21690, AT3G21755, AT3G21781, AT3G21791, AT3G21910, AT3G22030, AT3G22133, AT3G22410, AT3G22440, AT3G22540,
AT3G22700, AT3G22723, AT3G22730, AT3G22910, AT3G22920, AT3G22961, AT3G23040, AT3G23090, AT3G23175, AT3G23190, AT3G23255, AT3G23270, AT3G23350, AT3G23360, AT3G23420, AT3G23480, AT3G23510, AT3G23530, AT3G23750, AT3G23770, AT3G23870, AT3G24093, AT3G24100, AT3G24130, AT3G24200,
AT3G24210, AT3G24230, AT3G24240, AT3G24250, AT3G24255, AT3G24260, AT3G24450, AT3G24460, AT3G24490, AT3G24580, AT3G24615, AT3G24640, AT3G24690, AT3G24750, AT3G24780, AT3G25120, AT3G25130, AT3G25290, AT3G25485, AT3G25510, AT3G25550, AT3G25570, AT3G25572, AT3G25577, AT3G25590,
AT3G25597, AT3G25600, AT3G25610, AT3G25630, AT3G25640, AT3G26010, AT3G26050, AT3G26085, AT3G26140, AT3G26250, AT3G26350, AT3G26390, AT3G26470, AT3G26490, AT3G26580, AT3G26612, AT3G26782, AT3G26805, AT3G26820, AT3G26880, AT3G26910, AT3G26930, AT3G26960, AT3G26990, AT3G27030,
AT3G27050, AT3G27150, AT3G27230, AT3G27327, AT3G27400, AT3G27520, AT3G27630, AT3G27865, AT3G27870, AT3G27965, AT3G27997, AT3G28020, AT3G28040, AT3G28190, AT3G28193, AT3G28223, AT3G28270, AT3G28370, AT3G28400, AT3G28412, AT3G28420, AT3G28510, AT3G28560, AT3G28570, AT3G28580,
AT3G28590, AT3G28600, AT3G28610, AT3G28770, AT3G28780, AT3G28790, AT3G28850, AT3G28923, AT3G28980, AT3G29034, AT3G29153, AT3G29156, AT3G29300, AT3G29340, AT3G29618, AT3G29630, AT3G29635, AT3G29710, AT3G29725, AT3G29760, AT3G29779, AT3G29783, AT3G29792, AT3G29800, AT3G30145,
AT3G30280, AT3G30335, AT3G30510, AT3G30630, AT3G30705, AT3G30714, AT3G30749, AT3G30790, AT3G30805, AT3G30839, AT3G30841, AT3G30875, AT3G31317, AT3G31365, AT3G31950, AT3G32031, AT3G32040, AT3G32043, AT3G32050, AT3G32383, AT3G32387, AT3G32925, AT3G32930, AT3G32966, AT3G33005,
AT3G33058, AT3G33070, AT3G33124, AT3G33130, AT3G33163, AT3G33193, AT3G41979, AT3G42090, AT3G42180, AT3G42181, AT3G42350, AT3G42386, AT3G42390, AT3G42410, AT3G42430, AT3G42550, AT3G42553, AT3G42570, AT3G42622, AT3G42798, AT3G42800, AT3G42820, AT3G42886, AT3G42890, AT3G43090,
AT3G43180, AT3G43220, AT3G43250, AT3G43251, AT3G43510, AT3G43580, AT3G43622, AT3G43710, AT3G43750, AT3G43760, AT3G43835, AT3G43850, AT3G43863, AT3G43930, AT3G44005, AT3G44093, AT3G44100, AT3G44190, AT3G44262, AT3G44370, AT3G44400, AT3G44450, AT3G44510, AT3G44605, AT3G44700,
AT3G44717, AT3G44755, AT3G44757, AT3G44760, AT3G44770, AT3G44780, AT3G44810, AT3G44830, AT3G44840, AT3G44940, AT3G44960, AT3G44970, AT3G45050, AT3G45110, AT3G45120, AT3G45210, AT3G45220, AT3G45310, AT3G45330, AT3G45390, AT3G45400, AT3G45460, AT3G45480, AT3G45500, AT3G45510,
AT3G45540, AT3G45560, AT3G45577, AT3G45670, AT3G45730, AT3G45760, AT3G45790, AT3G45810, AT3G45850, AT3G45935, AT3G45940, AT3G45965, AT3G46070, AT3G46170, AT3G46260, AT3G46280, AT3G46340, AT3G46360, AT3G46384, AT3G46420, AT3G46500, AT3G46540, AT3G46650, AT3G46700, AT3G46710,
AT3G46730, AT3G46800, AT3G46810, AT3G46840, AT3G46850, AT3G46860, AT3G46870, AT3G46890, AT3G46901, AT3G46930, AT3G47000, AT3G47020, AT3G47030, AT3G47040, AT3G47050, AT3G47080, AT3G47180, AT3G47330, AT3G47400, AT3G47540, AT3G47660, AT3G47875, AT3G47940, AT3G47980, AT3G48209,
AT3G48346, AT3G48400, AT3G48450, AT3G48510, AT3G48745, AT3G48760, AT3G48770, AT3G48830, AT3G49051, AT3G49055, AT3G49060, AT3G49070, AT3G49150, AT3G49305, AT3G49350, AT3G49400, AT3G49440, AT3G49510, AT3G49520, AT3G49725, AT3G49800, AT3G49810, AT3G49832, AT3G49890, AT3G49950,
AT3G49970, AT3G50010, AT3G50030, AT3G50090, AT3G50120, AT3G50180, AT3G50190, AT3G50230, AT3G50270, AT3G50280, AT3G50290, AT3G50295, AT3G50300, AT3G50376, AT3G50380, AT3G50390, AT3G50400, AT3G50610, AT3G50651, AT3G50665, AT3G50710, AT3G50730, AT3G50755, AT3G50835, AT3G50900,
AT3G51050, AT3G51090, AT3G51130, AT3G51325, AT3G51340, AT3G51360, AT3G51410, AT3G51670, AT3G51760, AT3G51870, AT3G51890, AT3G52210, AT3G52260, AT3G52320, AT3G52330, AT3G52350, AT3G52460, AT3G52490, AT3G52510, AT3G52620, AT3G52730, AT3G53040, AT3G53190, AT3G53235, AT3G53270,
AT3G53330, AT3G53490, AT3G53550, AT3G53640, AT3G53810, AT3G53840, AT3G53990, AT3G54000, AT3G54040, AT3G54100, AT3G54130, AT3G54290, AT3G54390, AT3G54440, AT3G54520, AT3G54750, AT3G54800, AT3G54802, AT3G54804, AT3G54940, AT3G55190, AT3G55550, AT3G55650, AT3G55710, AT3G55720,
AT3G55810, AT3G55840, AT3G55890, AT3G55920, AT3G56050, AT3G56060, AT3G56080, AT3G56180, AT3G56220, AT3G56230, AT3G56260, AT3G56275, AT3G56280, AT3G56350, AT3G56360, AT3G56410, AT3G56520, AT3G56580, AT3G56600, AT3G56760, AT3G56930, AT3G57020, AT3G57100, AT3G57250, AT3G57340,
AT3G57400, AT3G57460, AT3G57620, AT3G57790, AT3G57800, AT3G57840, AT3G57850, AT3G57880, AT3G57930, AT3G57950, AT3G57958, AT3G58020, AT3G58210, AT3G58220, AT3G58230, AT3G58240, AT3G58250, AT3G58300, AT3G58310, AT3G58330, AT3G58347, AT3G58360, AT3G58390, AT3G58400, AT3G58410,
AT3G58420, AT3G58430, AT3G58450, AT3G58730, AT3G58820, AT3G58860, AT3G58877, AT3G58920, AT3G59070, AT3G59110, AT3G59160, AT3G59170, AT3G59240, AT3G59260, AT3G59270, AT3G59340, AT3G59350, AT3G59440, AT3G59450, AT3G59455, AT3G59460, AT3G59480, AT3G59510, AT3G59580, AT3G59640,
AT3G59710, AT3G59780, AT3G59840, AT3G60060, AT3G60075, AT3G60110, AT3G60238, AT3G60270, AT3G60328, AT3G60380, AT3G60410, AT3G60420, AT3G60510, AT3G60560, AT3G60710, AT3G60920, AT3G60960, AT3G60972, AT3G61035, AT3G61185, AT3G61280, AT3G61290, AT3G61300, AT3G61330, AT3G61390,
AT3G61490, AT3G61500, AT3G61560, AT3G61678, AT3G61680, AT3G61720, AT3G61790, AT3G61920, AT3G62010, AT3G62070, AT3G62370, AT3G62380, AT3G62529, AT3G62570, AT3G62620, AT3G62630, AT3G62650, AT3G62840, AT3G62890, AT3G63003, AT3G63020, AT3G63233, AT3G63290, AT3G63320, AT3G63360,
AT3G63510, AT4G00160, AT4G00236, AT4G00300, AT4G00390, AT4G00467, AT4G00530, AT4G00560, AT4G00600, AT4G00750, AT4G00780, AT4G00840, AT4G00870, AT4G00872, AT4G00895, AT4G00920, AT4G01000, AT4G01110, AT4G01150, AT4G01230, AT4G01290, AT4G01380, AT4G01533, AT4G01575, AT4G01735,
AT4G01760, AT4G01810, AT4G01960, AT4G02090, AT4G02170, AT4G02190, AT4G02250, AT4G02320, AT4G02465, AT4G02480, AT4G02630, AT4G02650, AT4G02800, AT4G02860, AT4G02870, AT4G02880, AT4G03200, AT4G03220, AT4G03290, AT4G03364, AT4G03370, AT4G03420, AT4G03505, AT4G03620, AT4G03660,
AT4G03816, AT4G03827, AT4G03876, AT4G03975, AT4G04090, AT4G04100, AT4G04170, AT4G04260, AT4G04316, AT4G04360, AT4G04380, AT4G04404, AT4G04405, AT4G04423, AT4G04480, AT4G04545, AT4G04547, AT4G04690, AT4G04693, AT4G04730, AT4G04750, AT4G04972, AT4G04980, AT4G05071, AT4G05073,
AT4G05170, AT4G05240, AT4G05260, AT4G05265, AT4G05310, AT4G05340, AT4G05370, AT4G05380, AT4G05430, AT4G05494, AT4G05540, AT4G05632, AT4G06479, AT4G06487, AT4G06494, AT4G06522, AT4G06526, AT4G06546, AT4G06548, AT4G06557, AT4G06565, AT4G06570, AT4G06594, AT4G06617, AT4G06646,
AT4G06654, AT4G06658, AT4G06700, AT4G07460, AT4G07720, AT4G07730, AT4G07820, AT4G07932, AT4G07950, AT4G08025, AT4G08032, AT4G08053, AT4G08056, AT4G08078, AT4G08108, AT4G08135, AT4G08160, AT4G08190, AT4G08280, AT4G08330, AT4G08351, AT4G08360, AT4G08530, AT4G08555, AT4G08596,
AT4G08640, AT4G08657, AT4G08695, AT4G08740, AT4G08800, AT4G08910, AT4G09090, AT4G09100, AT4G09120, AT4G09130, AT4G09300, AT4G09316, AT4G09360, AT4G09430, AT4G09440, AT4G09450, AT4G09452, AT4G09455, AT4G09540, AT4G09630, AT4G09690, AT4G09870, AT4G09940, AT4G09950, AT4G09965,
AT4G09987, AT4G10000, AT4G10010, AT4G10060, AT4G10070, AT4G10200, AT4G10300, AT4G10400, AT4G10420, AT4G10430, AT4G10490, AT4G10500, AT4G10507, AT4G10510, AT4G10520, AT4G10530, AT4G10540, AT4G10596, AT4G10613, AT4G10660, AT4G10695, AT4G10820, AT4G11040, AT4G11175, AT4G11300,
AT4G11580, AT4G11610, AT4G11690, AT4G11700, AT4G11730, AT4G11770, AT4G11800, AT4G11810, AT4G11910, AT4G11930, AT4G11970, AT4G12065, AT4G12090, AT4G12160, AT4G12190, AT4G12334, AT4G12370, AT4G12450, AT4G12520, AT4G12617, AT4G12690, AT4G12735, AT4G12740, AT4G12930, AT4G13120,
AT4G13180, AT4G13230, AT4G13262, AT4G13265, AT4G13490, AT4G13505, AT4G13590, AT4G13620, AT4G13680, AT4G13820, AT4G13840, AT4G13860, AT4G13965, AT4G14060, AT4G14100, AT4G14190, AT4G14225, AT4G14226, AT4G14240, AT4G14250, AT4G14280, AT4G14310, AT4G14368, AT4G14370, AT4G14380,
AT4G14480, AT4G14530, AT4G14610, AT4G14650, AT4G14740, AT4G14743, AT4G15040, AT4G15060, AT4G15390, AT4G15430, AT4G15450, AT4G15520, AT4G15590, AT4G15610, AT4G15630, AT4G15720, AT4G15740, AT4G15810, AT4G15820, AT4G15890, AT4G15970, AT4G15990, AT4G16008, AT4G16030, AT4G16040,
AT4G16045, AT4G16095, AT4G16155, AT4G16190, AT4G16200, AT4G16240, AT4G16330, AT4G16640, AT4G16745, AT4G16790, AT4G16855, AT4G16920, AT4G16935, AT4G17080, AT4G17150, AT4G17210, AT4G17260, AT4G17470, AT4G17565, AT4G17610, AT4G17660, AT4G17670, AT4G17713, AT4G17780, AT4G17900,
AT4G17990, AT4G18000, AT4G18090, AT4G18110, AT4G18180, AT4G18250, AT4G18255, AT4G18335, AT4G18340, AT4G18450, AT4G18501, AT4G18540, AT4G18580, AT4G18630, AT4G18650, AT4G18810, AT4G18920, AT4G19045, AT4G19050, AT4G19110, AT4G19112, AT4G19360, AT4G19370, AT4G19410, AT4G19420,
AT4G19450, AT4G19460, AT4G19520, AT4G19633, AT4G19720, AT4G19730, AT4G19740, AT4G19770, AT4G19820, AT4G19910, AT4G19980, AT4G20040, AT4G20080, AT4G20100, AT4G20160, AT4G20190, AT4G20200, AT4G20290, AT4G20420, AT4G20800, AT4G20820, AT4G20860, AT4G21250, AT4G21260, AT4G21420,
AT4G21630, AT4G21640, AT4G21650, AT4G21700, AT4G21705, AT4G21780, AT4G21890, AT4G21902, AT4G21970, AT4G22030, AT4G22066, AT4G22090, AT4G22240, AT4G22265, AT4G22470, AT4G22485, AT4G22490, AT4G22560, AT4G22592, AT4G22730, AT4G22754, AT4G22758, AT4G22770, AT4G22800, AT4G22900,
AT4G23030, AT4G23340, AT4G23440, AT4G23500, AT4G23510, AT4G23540, AT4G23580, AT4G23720, AT4G23740, AT4G23915, AT4G23960, AT4G24015, AT4G24070, AT4G24140, AT4G24160, AT4G24170, AT4G24265, AT4G24320, AT4G24440, AT4G24480, AT4G24780, AT4G24790, AT4G24860, AT4G24910, AT4G24973,
AT4G24977, AT4G25030, AT4G25070, AT4G25180, AT4G25235, AT4G25300, AT4G25310, AT4G25580, AT4G25740, AT4G25800, AT4G25930, AT4G25940, AT4G26055, AT4G26310, AT4G26350, AT4G26385, AT4G26470, AT4G26540, AT4G26580, AT4G26770, AT4G26980, AT4G27050, AT4G27052, AT4G27190, AT4G27290,
AT4G27300, AT4G27340, AT4G27360, AT4G27435, AT4G27570, AT4G27595, AT4G27610, AT4G27640, AT4G27700, AT4G27720, AT4G27890, AT4G28140, AT4G28160, AT4G28330, AT4G28370, AT4G28430, AT4G28460, AT4G28480, AT4G28570, AT4G28670, AT4G28780, AT4G28800, AT4G28890, AT4G29020, AT4G29030,
AT4G29103, AT4G29120, AT4G29450, AT4G29610, AT4G29690, AT4G29700, AT4G29710, AT4G29780, AT4G29905, AT4G29930, AT4G30030, AT4G30050, AT4G30180, AT4G30230, AT4G30250, AT4G30260, AT4G30330, AT4G30350, AT4G30400, AT4G30410, AT4G30650, AT4G30770, AT4G30872, AT4G30910, AT4G31010,
AT4G31020, AT4G31080, AT4G31150, AT4G31180, AT4G31210, AT4G31320, AT4G31470, AT4G31510, AT4G31615, AT4G31620, AT4G31630, AT4G31650, AT4G31660, AT4G31680, AT4G31810, AT4G31960, AT4G32020, AT4G32080, AT4G32230, AT4G32340, AT4G32510, AT4G32760, AT4G32785, AT4G33070, AT4G33150,
AT4G33170, AT4G33180, AT4G33230, AT4G33467, AT4G33540, AT4G33565, AT4G33590, AT4G33600, AT4G33800, AT4G33810, AT4G33830, AT4G33840, AT4G33850, AT4G33860, AT4G33890, AT4G33900, AT4G33970, AT4G33985, AT4G34150, AT4G34220, AT4G34330, AT4G34380, AT4G34450, AT4G34480, AT4G34550,
AT4G34555, AT4G34770, AT4G34920, AT4G34930, AT4G34950, AT4G35025, AT4G35030, AT4G35120, AT4G35160, AT4G35220, AT4G35240, AT4G35360, AT4G35380, AT4G35510, AT4G35655, AT4G35670, AT4G35680, AT4G35810, AT4G35820, AT4G35985, AT4G36105, AT4G36170, AT4G36390, AT4G36420, AT4G36430,
AT4G36520, AT4G36560, AT4G36610, AT4G36700, AT4G36770, AT4G36790, AT4G36988, AT4G37080, AT4G37170, AT4G37235, AT4G37250, AT4G37420, AT4G37660, AT4G37705, AT4G37710, AT4G37860, AT4G38060, AT4G38100, AT4G38340, AT4G38370, AT4G38495, AT4G38552, AT4G38690, AT4G38860, AT4G38940,
AT4G38950, AT4G39020, AT4G39110, AT4G39140, AT4G39290, AT4G39530, AT4G39610, AT4G39670, AT4G39680, AT4G39780, AT4G39810, AT4G39830, AT4G39838, AT4G39900, AT4G39955, AT4G40020, AT4G40070, AT5G01030, AT5G01070, AT5G01090, AT5G01110, AT5G01130, AT5G01150, AT5G01250, AT5G01320,
AT5G01380, AT5G01445, AT5G01660, AT5G01734, AT5G02025, AT5G02090, AT5G02170, AT5G02180, AT5G02210, AT5G02385, AT5G02450, AT5G02460, AT5G02480, AT5G02640, AT5G02940, AT5G03020, AT5G03430, AT5G03435, AT5G03480, AT5G03495, AT5G03510, AT5G03550, AT5G03620, AT5G03668, AT5G03750,
AT5G03795, AT5G03858, AT5G03890, AT5G03920, AT5G03980, AT5G03990, AT5G04000, AT5G04010, AT5G04267, AT5G04310, AT5G04386, AT5G04390, AT5G04480, AT5G04680, AT5G04690, AT5G04700, AT5G04730, AT5G04780, AT5G04810, AT5G04830, AT5G04980, AT5G05020, AT5G05025, AT5G05070, AT5G05180,
AT5G05220, AT5G05280, AT5G05282, AT5G05320, AT5G05790, AT5G05880, AT5G05890, AT5G05910, AT5G05945, AT5G06125, AT5G06220, AT5G06270, AT5G06278, AT5G06330, AT5G06440, AT5G06470, AT5G06520, AT5G06570, AT5G06740, AT5G06790, AT5G06800, AT5G06970, AT5G07090, AT5G07140, AT5G07170,
AT5G07215, AT5G07600, AT5G07620, AT5G07640, AT5G07650, AT5G07760, AT5G07800, AT5G07850, AT5G07910, AT5G08010, AT5G08250, AT5G08270, AT5G08305, AT5G09560, AT5G09570, AT5G09770, AT5G09850, AT5G09960, AT5G10110, AT5G10160, AT5G10210, AT5G10504, AT5G10530, AT5G10540, AT5G10590,
AT5G10660, AT5G10690, AT5G10695, AT5G10730, AT5G10760, AT5G10946, AT5G10970, AT5G11070, AT5G11140, AT5G11242, AT5G11250, AT5G11290, AT5G11325, AT5G11470, AT5G11600, AT5G11730, AT5G11820, AT5G11830, AT5G11840, AT5G11930, AT5G11990, AT5G12090, AT5G12300, AT5G12420, AT5G12900,
AT5G13030, AT5G13130, AT5G13140, AT5G13181, AT5G13230, AT5G13350, AT5G13380, AT5G13610, AT5G13810, AT5G13920, AT5G13940, AT5G13970, AT5G14011, AT5G14020, AT5G14090, AT5G14210, AT5G14510, AT5G14602, AT5G14690, AT5G14890, AT5G14980, AT5G14990, AT5G15000, AT5G15080, AT5G15110,
AT5G15120, AT5G15140, AT5G15300, AT5G15390, AT5G15480, AT5G15700, AT5G15948, AT5G16060, AT5G16090, AT5G16100, AT5G16200, AT5G16240, AT5G16280, AT5G16286, AT5G16300, AT5G16350, AT5G16360, AT5G16410, AT5G16500, AT5G16640, AT5G16720, AT5G16960, AT5G17010, AT5G17090, AT5G17120,
AT5G17130, AT5G17350, AT5G17360, AT5G17500, AT5G17580, AT5G17590, AT5G17600, AT5G17720, AT5G17725, AT5G17730, AT5G17740, AT5G17760, AT5G17830, AT5G17970, AT5G17980, AT5G18030, AT5G18090, AT5G18130, AT5G18160, AT5G18190, AT5G18220, AT5G18310, AT5G18350, AT5G18390, AT5G18407,
AT5G18450, AT5G18525, AT5G18590, AT5G18755, AT5G18850, AT5G18910, AT5G18940, AT5G18950, AT5G18970, AT5G19030, AT5G19050, AT5G19090, AT5G19095, AT5G19170, AT5G19190, AT5G19390, AT5G19440, AT5G19473, AT5G19540, AT5G19630, AT5G19640, AT5G19700, AT5G19740, AT5G20260, AT5G20310,
AT5G20370, AT5G20430, AT5G20440, AT5G20700, AT5G20885, AT5G21030, AT5G21080, AT5G21100, AT5G21105, AT5G21280, AT5G21950, AT5G22080, AT5G22090, AT5G22180, AT5G22310, AT5G22430, AT5G22440, AT5G22460, AT5G22470, AT5G22490, AT5G22540, AT5G22660, AT5G22730, AT5G22810, AT5G22850,
AT5G22870, AT5G22930, AT5G23027, AT5G23180, AT5G23212, AT5G23360, AT5G23390, AT5G23870, AT5G23920, AT5G23955, AT5G23970, AT5G24040, AT5G24080, AT5G24100, AT5G24180, AT5G24200, AT5G24205, AT5G24370, AT5G24390, AT5G24430, AT5G24570, AT5G24740, AT5G24775, AT5G24790, AT5G24840,
AT5G24870, AT5G24879, AT5G24890, AT5G24915, AT5G24940, AT5G25040, AT5G25102, AT5G25260, AT5G25305, AT5G25320, AT5G25330, AT5G25340, AT5G25360, AT5G25400, AT5G25420, AT5G25430, AT5G25440, AT5G25470, AT5G25475, AT5G25500, AT5G25530, AT5G25640, AT5G25754, AT5G25820, AT5G25840,
AT5G25850, AT5G25930, AT5G26080, AT5G26090, AT5G26100, AT5G26114, AT5G26130, AT5G26150, AT5G26250, AT5G26300, AT5G26692, AT5G26717, AT5G27020, AT5G27043, AT5G27140, AT5G27230, AT5G27460, AT5G27480, AT5G27510, AT5G27700, AT5G27870, AT5G27889, AT5G27900, AT5G27930, AT5G27945,
AT5G27950, AT5G28050, AT5G28145, AT5G28180, AT5G28190, AT5G28210, AT5G28237, AT5G28280, AT5G28285, AT5G28295, AT5G28310, AT5G28620, AT5G28637, AT5G28690, AT5G28776, AT5G28826, AT5G28865, AT5G28870, AT5G28880, AT5G28892, AT5G28894, AT5G28910, AT5G28935, AT5G28996, AT5G29015,
AT5G29029, AT5G29090, AT5G29560, AT5G29562, AT5G30060, AT5G30207, AT5G30490, AT5G31122, AT5G31702, AT5G31804, AT5G32072, AT5G32112, AT5G32470, AT5G32605, AT5G32875, AT5G32925, AT5G32975, AT5G33050, AT5G33285, AT5G33350, AT5G33355, AT5G33370, AT5G33421, AT5G33441, AT5G34500,
AT5G34835, AT5G34839, AT5G34841, AT5G34846, AT5G34854, AT5G34870, AT5G34945, AT5G35069, AT5G35073, AT5G35111, AT5G35160, AT5G35170, AT5G35370, AT5G35375, AT5G35510, AT5G35575, AT5G35605, AT5G35640, AT5G35660, AT5G35735, AT5G35805, AT5G35926, AT5G35935, AT5G35950, AT5G35960,
AT5G36160, AT5G36190, AT5G36210, AT5G36270, AT5G36296, AT5G37130, AT5G37140, AT5G37160, AT5G37175, AT5G37200, AT5G37210, AT5G37220, AT5G37320, AT5G37430, AT5G37445, AT5G37450, AT5G37460, AT5G37476, AT5G37490, AT5G37540, AT5G37550, AT5G37650, AT5G37710, AT5G37730, AT5G37920,
AT5G38005, AT5G38020, AT5G38100, AT5G38130, AT5G38210, AT5G38250, AT5G38270, AT5G38310, AT5G38340, AT5G38344, AT5G38350, AT5G38383, AT5G38386, AT5G38390, AT5G38393, AT5G38396, AT5G38490, AT5G38500, AT5G38520, AT5G38570, AT5G38610, AT5G38620, AT5G38700, AT5G38710, AT5G38810,
AT5G38960, AT5G39000, AT5G39080, AT5G39090, AT5G39110, AT5G39230, AT5G39330, AT5G39390, AT5G39460, AT5G39470, AT5G39480, AT5G39532, AT5G39540, AT5G39785, AT5G39861, AT5G39863, AT5G39990, AT5G40000, AT5G40070, AT5G40190, AT5G40382, AT5G40450, AT5G40470, AT5G40590, AT5G40680
